Medial amygdalar nucleus
Mus musculus (genes given as human orthologs), Harmonizome dataset Allen Brain Atlas Adult Mouse Brain Tissue Gene Expression Profiles

Set type: tissue
Association: gene-tissue associations by differential expression of gene across tissues
Measurement: gene expression by in situ hybridization

High expression (482):
CCDC42, CPA3, SLC25A43, TRHR, PEX5, GNAZ, TMEM116, SPEM1, ADCY6, RPL21, IL17D, ALDH3B1, NPY2R, HINFP, RAB2A, SCN5A, IL2RG, VRK2, DEUP1, BRINP3, ODAPH, IFI35, MAEL, PNCK, COPS8,
IFT56, TMEM128, NCAM2, ZSWIM1, PDXP, BCLAF1, ZNF14, SLC18A1, C11orf65, MANSC4, CCDC122, TFR2, PNLIP, SLC13A5, DHCR7, EGLN2, DBR1, FLI1, NUP160, ZGPAT, CUL1, RIOK3, VLDLR, PCDH18, SLC34A2,
SGCE, SFSWAP, PISD, PLD3, PRR15L, TIFAB, TTK, PIGM, GABRB1, FLOT1, KPRP, NR2F1, MRPL27, COMMD5, ADGRL3, CUZD1, DBN1, VIL1, UNC5D, FOXO1, IL25, POMGNT2, MSTN, SLC52A2, CSE1L,
TMEM9, PIAS4, DSG1, TEKT3, TAF5L, RAD54B, MAP3K12, PDE6H, RAD54L2, PDE6A, TERT, LGALS4, TMEM82, AK2, SLC31A2, LILRA5, ZBTB34, MRGPRX2, TOMM6, HNF1B, SEPTIN6, TDRD3, CDKN2C, LY6H, PRR12,
SDK1, GLRA3, ARHGAP1, LRRC25, SCLY, PCDHA4, CCIN, GSTZ1, TMEM215, CD163, INO80, AP3D1, SLC22A12, ZBTB7C, NR2E1, MCM4, TADA1, SUN5, ZSCAN21, AP5M1, ERMAP, RGCC, SLC25A32, TOX3, E2F2,
TSGA10IP, CCKAR, ARID4A, OPN1SW, PLEC, HNRNPDL, TRIQK, ADAMTS13, ILF2, AURKB, EEFSEC, LIME1, MTERF1, PEX2, EIF4ENIF1, GATA3, EXOSC5, LPIN3, HENMT1, ACVR2A, XPO7, ROR2, ANKMY2, PEA15, HES5,
ERH, SACK1F, TECTA, MRPL52, PSME1, TRIM26, MET, ENAM, ZWINT, MBOAT7, B4GALT2, SMC5, INHA, ARHGEF16, EPPIN-WFDC6, RAB11B, ILF3, IRF7, TTC38, CCRL2, KLHL5, PCDH19, SLC44A4, MYH4, NLGN2,
PBLD, CHST1, SLC22A24, RAD51AP1, ADCY4, MFNG, N4BP2, RUNX1T1, CHL1, DPAGT1, PLEKHA1, FBXO8, CHMP4C, ZNF770, KLHL31, CDH16, KDF1, SMPD4, TRNT1, FEM1B, CARM1, RAD21, ARSI, LCK, LENEP,
REEP3, OTOP3, HP1BP3, SYN2, GADD45B, ALOX5, PLAGL1, EPS8L1, FAM241B, VPS16, DHX30, TCAF1, YIPF4, GABBR1, GET4, NUAK1, METAP2, RAG1, SPINK1, MATK, ESYT3, RAB27A, MBTD1, PIWIL1, CYB5B,
REEP6, ERLEC1, RCL1, IGSF8, SPINT1, PSMD10, RAD54L, PAK3, NOXA1, WNT5A, OCLN, CLDN6, PGBDF, LMTK3, TMEM179, GRIA1, ILKAP, IL17A, CD3E, GPN2, CDH13, BAMBI, KDM4B, NMI, MEST,
YEATS2, ARF1, KDM8, TMEM39B, TMIE, NPAS4, YLPM1, CEP63, OMA1, GNAT2, CCNB1, BHLHA15, HAND1, UCP2, ERBB4, LYPD5, IAPP, CDH4, F2RL1, SLC16A14, KLHL10, RSPO3, ADGRB3, PCGF6, CSPG4,
ARTN, FNDC3B, GALNT11, PRRC2B, AURKC, OPN1LW, CASR, ALDH18A1, CCL24, NUP43, SLC45A2, MARCKSL1, TRMT6, ABTB1, THBS3, GAL3ST4, GNGT2, SLPI, RSL24D1, AKAP11, ESR2, PRKACB, SFXN1, ZNF507, KLK5,
ATP2B4, EPX, GPR152, FGA, FGR, ALDH6A1, CDRT4, EIF4G1, DLG4, NEO1, PNMT, FRRS1, PAOX, UBXN2A, WFIKKN2, ERLIN1, ACOT8, NRAP, HSPA1L, ETS2, MICAL2, TLR6, C11orf58, GCGR, CMTM7,
MACROD1, GPC6, EYA2, COL25A1, PGLYRP3, BTN2A2, PPP1R3G, SLX9, CLEC7A, RAB3GAP2, NEGR1, SSR3, RNPEPL1, LYPD1, TRIB2, HAS1, LRCH4, AMIGO3, MOGAT2, GRIK1, CPNE2, LMBR1L, GJA5, SLC43A1, TMA16,
RAB11FIP3, KCNE4, MAGT1, GINS4, SCP2, ARMH1, KANSL1, PDSS1, RNF217, ARHGAP45, SPATA32, TRIB3, NANP, PSMC3IP, RPL7, ZNF354A, AVEN, BOLL, SLC30A8, ARPC5L, TRAM2, FBXO16, CLTRN, CFAP119, PLXNC1,
PICK1, CYB5D2, CBL, NSUN2, MTSS2, EXOC7, CRIM1, PRKG1, AKAP3, NRXN1, RNF2, CCNB2, ANTXR2, PABPN1L, CELF3, WBP4, NLE1, MOV10, HNRNPC, RYBP, PRSS46P, NT5C3B, TNFAIP6, EMCN, SLCO2B1,
CBX5, CABIN1, POLR2B, EMP3, TENT4B, RNF167, NUDT7, CAV3, CHEK1, UMPS, TMEM219, LYZL6, NUP35, BCL9L, LCMT1, PRDX6, ANAPC13, C3orf52, GFOD2, ALX3, ANKRD27, PCDHB14, ZNF483, UBE2T, CENPT,
PTGER4, SPIDR, SIX1, NME4, CD38, CCDC159, PSMB5, GUCY2F, SMARCD3, FHL1, NUP88, CTDSPL2, LAMC1, SLC16A13, GDF6, MEA1, SESN3, MACIR, SLC34A3, TCP1, UCN3, N4BP1, CAMK2D, ASTN1, YWHAG,
ZCCHC9, VPS54, PCK1, NME3, ARMC7, HOXB1, NR1I3, BNIP2, DDX39B, SUGT1, VPS51, POGLUT2, PDCD4, SMAGP, SGK2, IFT27, GRHL1, CCDC59, HDGF, CSMD3, SPTLC1, FLVCR1, SMOC1, IRF5, SLC25A22,
FKBP14, CCDC137, ATP12A, NECAB2, TFAP2A, RPRM, ECEL1

Low expression (629):
PNLIPRP1, ZNF519, ASB5, NDUFC1, CLEC5A, NDUFAF8, SPX, MSH5, CFAP97, CCDC18, MARCHF11, HECW2, MARVELD3, KAT5, CHRDL1, CCL3L3, TRIM6-TRIM34, SHCBP1, BEST1, RALB, ZDHHC16, CTRC, FNIP2, OSBPL1A, GPR180,
SGO2, MRPL34, CHST4, CRYGB, SERINC4, UMODL1, ZBTB40, CXCL3, TBX3, FBXL17, C16orf78, ITGB1BP1, S100A4, LARP4, EHMT1, ERC1, BCAR1, PDE8A, DNMT3A, MXD1, RTN4IP1, OSGIN2, CHCHD1, NDUFAF2, ZCCHC3,
LOC100506944, KCNJ8, ACP6, TEKTL1, DNAH8, STIP1, JRKL, SYTL2, CD207, PHF7, CFAP74, ODAM, BRD7, ABCB8, GP9, GRM6, MUL1, DHX35, TSGA10, NIPAL1, PDE12, FASTKD2, ASPM, SUOX, TMEM132C,
BLOC1S5, LDLRAD4, LSG1, SPATA31G1, ZBED3, PAQR8, SPRR1A, GGA3, STK38L, PFN1, TNFRSF10A, RUVBL2, NREP, C5orf63, BIN3, KCP, ANKK1, CCNL1, SEC24A, ABCB9, KLRG1, CCDC28B, NXT2, TSPAN11, DAO,
LOC728637, BACH2, STX6, KNOP1, GBF1, VPS36, ZFP30, SLC12A4, ANO10, RASA2, NDUFAF5, PARPBP, DDX19A, MAP3K8, STX11, ATP6V1H, HEXIM2, DHDDS, GREM1, CCNDBP1, G6PD, PRKRA, DSTN, CDHR3, RHOA,
MED18, RORC, DAXX, CASP9, RIPK2, C9orf50, FRY, TBCD, DKK4, COG5, SEMA7A, ZFP1, PEX13, SNN, NFKBIB, LSP1, FAM185A, CDAN1, POLD4, SNRPD3, MRPL47, GATAD2A, FOXN4, RNF103, FBXO27,
PJVK, DDIT3, UBE2V2, FUT4, CKB, CARMIL1, PKD1L2, RABGAP1, GPBP1L1, SLC20A1, TMEM126B, NAALADL1, FANCD2OS, USP43, INTS12, SLC36A1, AGPAT3, TSHR, SNPH, ZNF354B, ASPNAT, NUPR2, INHBB, PIKFYVE, GALNT9,
IARS2, NXPE3, SDCBP, DEPDC5, MVB12A, ADPRM, SH2D1A, UTP3, XCR1, ASB10, OGFOD2, AARD, TMEM266, MS4A3, CRACR2B, FN3K, ACSS2, SLAMF1, NINJ2, PRORP, BACE1, DLC1, DAND5, LIMS1, MAP4K4,
INTS11, BLTP3B, PPTC7, PIK3C2G, PCDHGA2, MIA3, B3GAT3, TUBGCP6, UBE2D1, UFSP2, TBC1D8B, WDR20, CLVS1, WFIKKN1, EBPL, RNF222, ARL14EP, UROD, OR52B4, BCAS3, HPSE2, LYPD4, PHB1, SEPHS1, FSIP2,
LRRC8C, GPR179, MVB12B, YES1, HAUS2, STRBP, TNFSF14, NFKBID, BEAN1, LGALS3, YIPF1, ZNF182, FRYL, KRT82, LLGL1, MAPKAPK3, TMEM74, RMND5A, TMPRSS5, LRIF1, KDM5D, SUCLG1, GTPBP8, EDN1, PHYKPL,
TYMP, EXOC6B, METRN, MMP27, SRD5A3, GRPEL2, WNT6, DPT, SEPTIN2, NAA50, TRMT61A, CHAF1B, RAB33A, ASB13, CEACAM19, DDX1, MSH6, C9orf72, STOX1, KCNK15, NPLOC4, METTL5, LPCAT1, LTC4S, EIF5A2,
ASCC1, ADGRD1, CCDC138, MBD2, GPR158, PHLPP1, IL12A, LIPF, ZBTB4, DOK1, UGCG, CLDN17, ROS1, LYPLA1, INPP5J, PTCHD4, PPM1K, CNTNAP1, ZNF711, ITFG2, MOCS3, SYNDIG1, POLH, SELENOI, C8orf76,
CDR2L, BRD10, PIGO, CPM, MYB, RAB44, ZBTB7A, BRSK2, ATRX, CEP126, TMEM33, AVL9, CEP164, HDHD3, ASAP1, RIIAD1, TNFSF15, ZNF266, OR1D2, CDKL1, PSMD5, LOC102723899, DNAH6, PSMA5, KBTBD3,
CACNG7, FBXO33, SNX29, GEMIN7, DNHD1, ZFTRAF1, CRYZ, FGF18, SMCO1, CHRNA9, COX7B, CC2D1B, SOWAHB, VEPH1, MYRFL, OR2B11, PCID2, AUH, PM20D1, RAF1, NDUFB5, C2orf42, FSHR, FHOD3, TVP23A,
FOXRED2, ADAMTSL3, BDP1, GIMAP4, STXBP3, RXYLT1, MEPE, MTRFR, ZC4H2, DIPK1B, TRMT112, RALGAPA2, IGSF9B, SLC25A39, BRPF3, ACTL6A, APCS, GHR, PSMD13, PDZD7, BATF2, KNSTRN, LMF1, MRGPRX4, EIF1B,
SMARCD2, SNRNP35, MRPS28, STARD5, CASTOR2, NIPSNAP1, C1QL4, PIGG, WDTC1, DYTN, ZDHHC9, KIF26A, OR5J2, CXXC4, IL15RA, FAM221B, ADAM11, TFDP2, SLFN12L, ITPRID1, SLC22A23, OTOP2, IGF1, ATG3, SLAIN2,
TRIM55, PTP4A3, CCDC61, PHKG2, KLC4, MRPL16, HAS2, GIPC2, PIK3CA, TP53I13, GOLPH3, SYT6, FES, SP2, NUP133, MAP2K2, KIAA0232, COPRS, N4BP3, ZFYVE9, LETM2, UBE3C, BYSL, FAM110D, GPR21,
RORA, GATAD1, MOSPD2, FRMPD4, C16orf86, ZNF169, LDAH, MAPK1IP1L, LAYN, ATAD5, BRDT, KRT6B, SLC25A37, PHIP, RNF220, NDUFA7, IL11RA, SPSB1, SNX19, SH2D1B, DUS4L, SPTSSB, ZNF652, TTLL5, TTC36,
PSMB2, HIPK1, AMIGO1, TRAPPC11, JCAD, TONSL, MTHFD1, SGPL1, COX6A1, PLAA, STK36, IZUMO1R, TBX21, MROH1, DNTTIP2, CALR3, ZC2HC1A, SLC25A40, PIERCE1, TCP11L1, CATSPERD, HERC3, ZNF687, USP19, UBE2D3,
SLC2A8, BLTP3A, SCRT2, MED21, ZSWIM5, KIFC3, SKIC3, INSIG2, IFT70B, LOC100507656, FCN1, ARID3A, COL27A1, ZNF689, ATG12, POLR1F, ANKS1A, FAM170A, PAK1IP1, RINL, ZW10, SHOC1, RPP30, ATP5MF-PTCD1, ABHD10,
USP8, WNT8B, SLC5A8, COX5A, SNX13, NDUFS1, DPYSL2, ATP5F1C, CPB1, MYO3B, TYW3, MRPS10, THOC7, MAP3K4, PEPD, WDR72, POLR3K, METTL26, AKR1B1, TIMD4, SUSD3, APBB2, NEU1, LIN52, CEMIP2,
MYRF, BPNT1, VAMP3, PKN3, PDCD6, PMEPA1, CAST, SERPINB2, RNF19B, ZNF407, PMS2, NMRAL1, NPC1L1, RWDD4, EXOC4, KCTD14, OGG1, GINS3, SCGN, MRGPRG, SLC6A2, PWWP2B, RAB4B, NADK2, PANK4,
NAP1L4, FAM228B, PACSIN3, EYA3, MYPOP, KCNMB1, C10orf71, RPS6KA1, EOGT, CLCN2, NME2, CISH, NUS1, ACBD4, GZF1, BCLAF3, LRRC66, CDC25B, PDE1C, BCL2A1, HACD4, THTPA, PRPSAP1, KBTBD2, PIGC,
SRL, LAMTOR2, OR4N5, RFX6, PIGH, PSEN2, CCDC97, MIF, PLCL1, BICDL1, HOXA6, GLRX, ANKLE1, SERF2, DDX49, CDC42BPB, TSGA13, HES1, ZFP62, VEGFB, NUP98, TOB2, THOC5, MICALL1, ENDOU,
CHML, NUDT18, ZNF707, FTH1, SLC71A1, TEX264, YTHDC2, ADPRH, SH2D4B, UBR1, NRBP1, ABCB4, FSTL3, RIBC2, BAZ2A, DNAJC25, HDDC2, DCK, ALPI, PAQR5, ZNF395, CYP24A1, ST8SIA1, CHFR, TLK1,
ZNF804B, AFG2A, SLC22A3, DVL3
